Sh3pxd2a
Mus musculus, miEAA, NPInter mature

microRNAs (32):
mmu-miR-721 mmu-miR-20a-3p mmu-miR-186-3p mmu-miR-6383 mmu-miR-32-5p mmu-miR-145a-3p mmu-miR-363-3p mmu-miR-92b-3p mmu-miR-25-3p mmu-miR-26a-5p mmu-miR-106a-5p mmu-miR-92a-2-5p mmu-miR-130b-3p mmu-miR-20b-3p mmu-miR-106b-3p mmu-miR-367-3p mmu-miR-301b-3p mmu-miR-17-3p mmu-miR-669a-5p mmu-miR-541-5p mmu-miR-26b-3p mmu-miR-93-3p mmu-miR-291b-3p mmu-miR-382-3p mmu-miR-669l-5p
mmu-miR-130a-3p mmu-miR-1954 mmu-miR-142a-3p mmu-miR-1982-3p mmu-miR-92a-3p mmu-miR-491-5p mmu-miR-301a-3p
